Organism: Rattus norvegicus
Source: Alliance of Genome Resources disease annotations
Evidence codes: IEA electronic annotation

Associated genes (1):
- Nfu1 (NFU1 iron-sulfur cluster scaffold): implicated via orthology, IEA based on NFU1 (Hsa)

Disease: hereditary spastic paraplegia 93
A hereditary spastic paraplegia that has material basis in homozygous or compound heterozygous mutation in the NFU1 gene on chromosome 2p13.
Identifier: DOID:0070645
Synonyms: autosomal recessive spastic paraplegia 93; SPG93
Parent terms: is a autosomal recessive disease; is a hereditary spastic paraplegia
